Organism: Xenopus tropicalis
Source: Alliance of Genome Resources disease annotations
Evidence codes: IEA electronic annotation

Associated genes (1):
- ubr1 (ubiquitin protein ligase E3 component n-recognin 1): implicated via orthology, IEA based on UBR1 (Hsa), Ubr1 (Mmu)

Disease: Johanson-Blizzard syndrome
A syndrome that involves abnormal development of the pancreas, nose and scalp, with mental retardation, hearing loss and growth failure. It is inherited in an autosomal recessive manner.
Identifier: DOID:14694
Synonyms: ectodermal dysplasia-exocrine pancreatic insufficiency; JBS; malabsorption-ectodermal dysplasia-nasal alar hypoplasia; nasal alar hypoplasia, hypothyroidism, pancreatic achylia, and congenital deafness; nasal alar hypoplasia, hypothyroidism, pancreatic achylia, congenital deafness
Parent terms: is a autosomal recessive disease; is a sensorineural hearing loss; is a imperforate anus; is a intellectual disability; is a exocrine pancreatic insufficiency; is a hypothyroidism; is a ectodermal dysplasia; is a syndrome; is a Growth Disorders
